# hyaluronan synthase activity

Organism: Rattus norvegicus
Source: Gene Ontology annotations
Aspect: molecular function
Evidence codes: IBA biological aspect of ancestor; IDA direct assay; IEA electronic annotation; ISO sequence orthology; ISS sequence or structural similarity

Catalysis of the reaction: UDP-D-glucuronate + UDP-N-acetyl-D-glucosamine = [beta-N-acetyl-D-glucosaminyl-(1->4)-beta-D-glucuronosyl-(1->3)](n) + 2n UDP.

Genes annotated directly (3):
- Has3 (hyaluronan synthase 3): enables, IEA; IBA; ISO
- Has2 (hyaluronan synthase 2): enables, IDA (occurs in renal cortex interstitium) PMID:19635555; IEA; ISS; IBA; 1 more
- Has1 (hyaluronan synthase 1): enables, IEA; ISO

Identifier: GO:0050501
Parent terms: is a UDP-glycosyltransferase activity; is a hexosyltransferase activity
